# retinitis pigmentosa 75

Organism: Xenopus laevis
Source: Alliance of Genome Resources disease annotations
Evidence codes: IEA electronic annotation

A retinitis pigmentosa that has material basis in mutation in the AGBL5 gene on chromosome 2p23.

Associated genes (2):
- agbl5.L (AGBL carboxypeptidase 5 L homeolog): implicated via orthology, IEA based on AGBL5 (Hsa)
- agbl5.S (AGBL carboxypeptidase 5 S homeolog): implicated via orthology, IEA based on AGBL5 (Hsa)

Identifier: DOID:0110361
Synonyms: AGBL5-RELATED CONDITION; AGBL5-RELATED DISORDERS; RP75
Parent terms: is a autosomal recessive disease; is a retinitis pigmentosa
